# endoplasmic reticulum mannose trimming

Organism: Homo sapiens
Source: Gene Ontology annotations
Aspect: biological process
Evidence codes: IDA direct assay; IEA electronic annotation; IMP mutant phenotype; TAS traceable author statement

Any protein alpha-1,2-demannosylation that takes place in the endoplasmic reticulum quality control compartment (ERQC).

Genes annotated directly (4):
- EDEM1 (ER degradation enhancing alpha-mannosidase like protein 1): involved in, IMP (part of ERAD pathway) PMID:25092655; IEA
- EDEM2 (ER degradation enhancing alpha-mannosidase like protein 2): involved in, IMP (part of ERAD pathway) PMID:25092655; TAS; IEA
- EDEM3 (ER degradation enhancing alpha-mannosidase like protein 3): involved in, IMP (part of ERAD pathway) PMID:25092655; IEA
- MAN1B1 (mannosidase alpha class 1B member 1): involved in, IDA (part of ERAD pathway) PMID:10521544; IMP (part of ERAD pathway) PMID:18003979; TAS

Genes annotated directly: involved in, TAS (6):
TRIM13, RNF139, MARCHF6, AMFR, RNF103, SYVN1

Genes annotated directly: involved in, TAS; IEA (4):
- RNF185 (ring finger protein 185)
- RNF5 (ring finger protein 5)
- UGGT1 (UDP-glucose glycoprotein glucosyltransferase 1)
- UGGT2 (UDP-glucose glycoprotein glucosyltransferase 2)

Identifier: GO:1904380
Synonyms: ER mannose trimming; ER protein alpha-1,2-demannosylation; protein alpha-1,2-demannosylation in endoplasmic reticulum; protein alpha-1,2-demannosylation in endoplasmic reticulum quality control compartment; protein alpha-1,2-demannosylation in ER; protein alpha-1,2-demannosylation in ER quality control compartment
Parent terms: is a protein alpha-1,2-demannosylation
Child terms with annotated genes: trimming of terminal mannose on C branch (2)
